# Human papillomavirus type 144 transforming protein (gene: E7)

Organism: Homo sapiens
Source: Enrichr library Virus-Host PPI P-HIPSTer 2020
Set type: human proteins that interact, or are predicted to interact, with a virus or viral protein
Resource: http://phipster.org/

Genes (35):
- CLTCL1 (clathrin heavy chain like 1)
- UBC (ubiquitin C)
- GRB2 (growth factor receptor bound protein 2)
- ELAVL1 (ELAV like RNA binding protein 1)
- GLIS3 (GLIS family zinc finger 3)
- UBD (ubiquitin like modifier D)
- SQSTM1 (sequestosome 1)
- HDLBP (high density lipoprotein binding protein)
- STAT3 (signal transducer and activator of transcription 3)
- SRC (SRC proto-oncogene, non-receptor tyrosine kinase)
- ZNF19 (zinc finger protein 19)
- HNRNPK (heterogeneous nuclear ribonucleoprotein K)
- EZR (ezrin)
- SUMO2 (small ubiquitin like modifier 2)
- PCBP2 (poly(rC) binding protein 2)
- RAD23B (RAD23 nucleotide excision repair protein B)
- VARS1 (valyl-tRNA synthetase 1)
- EGR1 (early growth response 1)
- PCBP1 (poly(rC) binding protein 1)
- SMAD3 (SMAD family member 3)
- MSN (moesin)
- FN1 (fibronectin 1)
- ZNF8 (zinc finger protein 8)
- VCAM1 (vascular cell adhesion molecule 1)
- ESR1 (estrogen receptor 1)
- HSPA5 (heat shock protein family A (Hsp70) member 5)
- CHAMP1 (chromosome alignment maintaining phosphoprotein 1)
- SUMO1 (small ubiquitin like modifier 1)
- PFAS (phosphoribosylformylglycinamidine synthase)
- EGFR (epidermal growth factor receptor)
- IGF2BP1 (insulin like growth factor 2 mRNA binding protein 1)
- ITGA4 (integrin subunit alpha 4)
- TARS1 (threonyl-tRNA synthetase 1)
- DPPA5 (developmental pluripotency associated 5)
- BRCA1 (BRCA1 DNA repair associated)
